Lycaon pictus: curated Gene Ontology annotations
Source: UniProt-GOA
Evidence codes: ISS sequence or structural similarity

extracellular region (cellular component, GO:0005576)
- APOC1 (Apolipoprotein C-I): located in, ISS

mitochondrial inner membrane (cellular component, GO:0005743)
- MT-CO2 (Cytochrome c oxidase subunit 2): located in, ISS

respiratory chain complex IV (cellular component, GO:0045277)
- MT-CO2: part of, ISS

sarcoplasm (cellular component, GO:0016528)
- MB (Myoglobin): located in, ISS

cytochrome-c oxidase activity (molecular function, GO:0004129)
- MT-CO2: enables, ISS; contributes to, ISS

nitrite reductase activity (molecular function, GO:0098809)
- MB: enables, ISS

oxygen carrier activity (molecular function, GO:0005344)
- MB: enables, ISS

peroxidase activity (molecular function, GO:0004601)
- MB: enables, ISS

removal of superoxide radicals (biological process, GO:0019430)
- MB: involved in, ISS
